Breast Neoplasms (part 1 of 2)
Homo sapiens, Rat Genome Database disease ontology annotations

Tumors or cancer of the human BREAST.

Identifier: DOID:9008939
Synonyms: breast neoplasm; breast tumor; breast tumors; human mammary neoplasm; human mammary neoplasms
Parent terms: is a breast disease; is a Neoplasms by Site
Child terms with annotated genes: breast benign neoplasm (2); breast cancer (7489); Male Breast Neoplasms (6); Animal Mammary Neoplasms (317); Inflammatory Breast Neoplasms (4); Triple Negative Breast Neoplasms (27)
Further genes annotated only to more specific terms: 7226
Evidence codes: EXP inferred from experiment; IAGP association of genotype and phenotype; IDA direct assay; IEA electronic annotation; IEP expression pattern; IMP mutant phenotype; ISO sequence orthology; TAS traceable author statement

Genes annotated directly (603):
- ABCA8: EXP from CTD PMID:35191604
- ABCB1: EXP from CTD PMID:22311042; IAGP PMID:19752884
- ABCC1 (ATP binding cassette subfamily C member 1 (ABCC1 blood group)): EXP from CTD PMID:25078270
- ABCG2: EXP from CTD PMID:10930538
- ABL1: EXP from CTD PMID:20234815
- ACACB: EXP from CTD PMID:35191604
- ACHE (acetylcholinesterase (Yt blood group)): EXP from CTD PMID:23063927
- ACTA2: EXP from CTD PMID:25330770
- ACVR1: EXP from CTD PMID:23180569
- ADAM10: EXP from CTD PMID:16583263
- ADAM33: EXP from CTD PMID:30226539
- ADAMTS1: EXP from CTD PMID:23289900
- ADAR: EXP from CTD PMID:28188287
- ADRB2: IEA from GAD PMID:15118671
- AFP: EXP from CTD PMID:18497072
- AGER: IAGP PMID:24619131; IEP PMID:18058469
- AGR2: EXP from CTD PMID:20531310
- AHR (aryl hydrocarbon receptor): EXP from CTD PMID:21515334
- AKAP12: EXP from CTD PMID:16298037
- AKT1: EXP from CTD PMID:20228224; IAGP from ClinVar PMID:17611497; IEP PMID:17892507; 1 more | susceptibility, IAGP PMID:17611497
- AKT2: EXP from CTD PMID:19075277; TAS PMID:16847462
- ALDOA: EXP from CTD PMID:20562527
- ALK: EXP from CTD PMID:29915430
- ALKBH8: EXP from CTD PMID:27811057
- ANG: IMP PMID:9539780 | disease progression, IEP PMID:15776477; IEP PMID:9748135
- ANGPTL4: EXP from CTD PMID:21489049
- ANKRD34A: EXP from CTD PMID:29915430
- ANXA1: disease progression, IEP PMID:20353277
- APC2 (APC regulator of Wnt signaling pathway 2): EXP from CTD PMID:18507500
- APOBEC3A: EXP from CTD PMID:24728294
- APOBEC3B: EXP from CTD PMID:23389445
- APRT (adenine phosphoribosyltransferase): EXP from CTD PMID:17659439
- AR: EXP from CTD PMID:21633166
- ARAF: EXP from CTD PMID:12432273
- AREG (amphiregulin): EXP from CTD PMID:11237771
- ARF1 (ARF GTPase 1): EXP from CTD PMID:27517156
- ARHGDIA: EXP from CTD PMID:20562527
- ARID1A: EXP from CTD PMID:31932695
- ARRDC3: EXP from CTD PMID:25038754
- ARTN: EXP from CTD PMID:20305694
- ATG10: EXP from CTD PMID:29915430
- ATP6AP1L: EXP from CTD PMID:29915430
- ATP7B: EXP from CTD PMID:11802810
- AURKA: EXP from CTD PMID:18497064
- B4GAT1: EXP from CTD PMID:29915430
- BAG1: EXP from CTD PMID:19066611
- BAP1 (BRCA1 associated deubiquitinase 1): EXP from CTD PMID:25231345
- BARD1: EXP from CTD; IAGP from ClinVar PMID:25741868
- BAX (BCL2 associated X, apoptosis regulator): EXP from CTD PMID:22572619
- BCAR3: EXP from CTD PMID:19075277
- BCAR4: EXP from CTD PMID:20859285
- BCHE: EXP from CTD PMID:23063927
- BCL2: EXP from CTD PMID:12517783; IEP PMID:18427947 | disease progression, IAGP PMID:17908970; IEP PMID:18430249
- BCL2A1: EXP from CTD PMID:16298037
- BCL2L1: IMP PMID:17675586
- BGN: EXP from CTD PMID:35234341
- BIRC2 (baculoviral IAP repeat containing 2): EXP from CTD PMID:25330770
- BIRC5: EXP from CTD PMID:16322251 | disease progression, IDA PMID:17240580; IEP PMID:17086357; IEP PMID:18227733; 1 more
- BMP2: EXP from CTD PMID:16298037
- BMP4: EXP from CTD PMID:23180569
- BMPR2: EXP from CTD PMID:23180569
- BRAF: IAGP from ClinVar PMID:12068308
- BRCA1: EXP from CTD PMID:10788334; IAGP from ClinVar PMID:10340909; IAGP from ClinVar PMID:10728699; 11 more
- BRCA2: EXP from CTD PMID:20135344; IAGP from ClinVar PMID:11139248; IAGP from ClinVar PMID:11241844; 12 more | susceptibility, IAGP PMID:8524414
- BRF1: EXP from CTD PMID:32198086
- BRIP1: EXP from CTD; IAGP from ClinVar; IAGP from ClinVar PMID:15285897; 9 more
- BTN3A2: EXP from CTD PMID:29915430
- C1QBP: EXP from CTD PMID:21466612
- CADM1: EXP from CTD PMID:17260099
- CASP6: IEP PMID:10574243; IMP PMID:15210759
- CASP7: EXP from CTD PMID:16583263
- CASP8: EXP from CTD PMID:15601643
- CAT: EXP from CTD PMID:25322848
- CAV1: EXP from CTD PMID:19234134
- CCL20: EXP from CTD PMID:16298037
- CCL5: ISO PMID:18708360
- CCND1: EXP from CTD PMID:12839951 | disease progression, IEP PMID:15647071 | susceptibility, IAGP PMID:18194538
- CCND2: IDA PMID:11289162; IDA PMID:17549626
- CCND3: IAGP PMID:19142864
- CCNE1: EXP from CTD PMID:19385967
- CCNH: EXP from CTD PMID:30705370
- CCT5: EXP from CTD PMID:17659439
- CD109 (CD109 molecule): EXP from CTD PMID:18507500
- CD40: EXP from CTD PMID:17043144
- CD44: IEP PMID:18091389
- CD74: EXP from CTD PMID:19602265
- CDA: EXP from CTD PMID:10811482
- CDH1: EXP from CTD PMID:17520682; IDA PMID:18210882; IEP PMID:18225549
- CDH2: EXP from CTD PMID:27811057
- CDH5: EXP from CTD PMID:18507500
- CDKN1A: IAGP PMID:18174243 | disease progression, IEP PMID:16537179
- CDKN1B: EXP from CTD PMID:17092400
- CDKN2A: EXP from CTD PMID:20948315; IEP PMID:8686738 | susceptibility, IAGP PMID:15879498; IDA PMID:23712779
- CENPF: EXP from CTD PMID:17659439
- CFL1: EXP from CTD PMID:20562527
- CFTR (CF transmembrane conductance regulator): IAGP from ClinVar PMID:10925568
- CHEK1: EXP from CTD PMID:25688741
- CHEK2: EXP from CTD PMID:11967536; IAGP from ClinVar; IAGP from ClinVar PMID:10617473; 4 more
- CLDN1: EXP from CTD PMID:19579870
- CLDN4: EXP from CTD PMID:19142967
- CLIC1: EXP from CTD PMID:20562527
- CLU: severity, IEP PMID:17203891 | treatment, IMP PMID:22613415
- CLUL1: EXP from CTD PMID:21466612
- CMC2: EXP from CTD PMID:17659439
- CNR2: EXP from CTD PMID:16818634
- COL7A1: EXP from CTD PMID:18507500
- COMT: EXP from CTD PMID:15455371
- COTL1: EXP from CTD PMID:20562527
- CPT1A: EXP from CTD PMID:25151356
- CRHR1: EXP from CTD PMID:29915430
- CRKL: IEP PMID:16391854
- CSF1: EXP from CTD PMID:16618760; ISO PMID:16618760
- CSF1R: EXP from CTD PMID:16618760
- CSF2: EXP from CTD PMID:11325840
- CSF3: EXP from CTD PMID:12926135
- CST6: EXP from CTD PMID:17043665
- CTNNA1: IEP PMID:11431364; IEP PMID:17223851
- CTNNB1: EXP from CTD PMID:12165863; IEP PMID:17223851 | disease progression, IEP PMID:16707478
- CTU1: EXP from CTD PMID:27811057
- CTU2: EXP from CTD PMID:27811057
- CUL5: EXP from CTD PMID:20949323
- CXCL12: EXP from CTD PMID:18521742
- CXCL2: EXP from CTD PMID:16298037
- CXCL3: EXP from CTD PMID:16298037
- CXCL8: EXP from CTD PMID:16298037
- CXCL9 (C-X-C motif chemokine ligand 9): EXP from CTD PMID:18925433
- CXCR4: EXP from CTD PMID:25753200
- CYP17A1: EXP from CTD PMID:19913079
- CYP19A1: EXP from CTD PMID:11850205
- CYP1A1: EXP from CTD PMID:16792888
- CYP1B1: EXP from CTD PMID:16298037
- CYP24A1 (cytochrome P450 family 24 subfamily A member 1): EXP from CTD PMID:16280049
- CYP2D6: EXP from CTD PMID:19597703
- CYP3A4: EXP from CTD PMID:15496535
- CYP4Z1: EXP from CTD PMID:37994574
- DAP3: EXP from CTD PMID:21466612
- DDIT3: EXP from CTD PMID:14604972
- DEK: EXP from CTD PMID:27811057
- DEPP1: EXP from CTD PMID:16298037
- DES: EXP from CTD PMID:25330770
- DHFR: EXP from CTD PMID:21501481
- DICER1: IAGP from ClinVar PMID:25741868
- DIO3: EXP from CTD PMID:25330770
- DKK1 (dickkopf Wnt signaling pathway inhibitor 1): EXP from CTD PMID:18283316
- DLL1: EXP from CTD PMID:21036696
- DLL4: EXP from CTD PMID:21036696
- DNMT1 (DNA methyltransferase 1): EXP from CTD PMID:22520950
- DNMT3A: EXP from CTD PMID:22520950
- DNMT3B: EXP from CTD PMID:18221536
- DPYD: EXP from CTD PMID:19020767
- DSC3: EXP from CTD PMID:16799634
- DTX3: EXP from CTD PMID:25151356
- DYNC2H1: EXP from CTD PMID:25330770
- E2F1: EXP from CTD PMID:14672398
- EDNRB: EXP from CTD PMID:16244791
- EEF1B2: EXP from CTD PMID:20562527
- EEF2: EXP from CTD PMID:20562527
- EFEMP1 (EGF-like fibulin extracellular matrix protein 1): EXP from CTD PMID:19115204
- EFNA1: EXP from CTD PMID:20154726
- EGF: EXP from CTD PMID:16175315
- EGFR: EXP from CTD PMID:16950593 | disease progression, ISO PMID:21107114
- EIF2S2: EXP from CTD PMID:25151356
- EIF6: EXP from CTD PMID:25151356
- ELK3: EXP from CTD PMID:16583263
- ELP1: EXP from CTD PMID:27811057
- ELP3: EXP from CTD PMID:27811057
- EMSY: EXP from CTD PMID:19636701
- ENG: treatment, ISO PMID:21431419
- ENO1: EXP from CTD PMID:19655245
- EP300: EXP from CTD PMID:26229107
- EPB41L3: EXP from CTD PMID:17260099
- EPHB4: EXP from CTD PMID:23063927
- EPOR: EXP from CTD PMID:19706814
- ERBB2: EXP from CTD PMID:10897039; IAGP PMID:18264744; IDA PMID:18245541; 2 more | disease progression, IEP PMID:18269779 | treatment, IMP PMID:16609042
- ERBB3: EXP from CTD PMID:21638049; IEP PMID:17465220 | disease progression, IAGP PMID:18182100
- ERBB4: IEP PMID:17465220 | disease progression, IAGP PMID:18182100 | susceptibility, IAGP PMID:18094435
- ERCC2 (ERCC excision repair 2, TFIIH core complex helicase subunit): disease progression, IAGP PMID:19307510
- ESR1: EXP from CTD PMID:17417639; IAGP PMID:19028706; IAGP from ClinVar PMID:24185510
- ESR2: EXP from CTD PMID:17132221 | disease progression, IEP PMID:18234277 | treatment, IEP PMID:24047421
- ESRRA: EXP from CTD PMID:20961995
- ETS2: EXP from CTD PMID:16298037
- ETV4 (ETS variant transcription factor 4): EXP from CTD PMID:21679465
- EVL: EXP from CTD PMID:18507500
- EXO1: EXP from CTD PMID:25751625
- EZH2: EXP from CTD PMID:21903722
- F3: EXP from CTD PMID:15562024
- FABP7: EXP from CTD PMID:22322885
- FASLG (Fas ligand): IEP PMID:10640988 | susceptibility, IAGP PMID:17183065
- FASN: EXP from CTD PMID:17089011
- FBL: EXP from CTD PMID:21466612
- FBXW7: EXP from CTD PMID:17588203
- FGD5: EXP from CTD PMID:25151356
- FGF10: EXP from CTD PMID:18438407
- FGF3: EXP from CTD PMID:21936542
- FGF4: EXP from CTD PMID:21936542
- FGFR1: EXP from CTD PMID:20179196
- FGFR2: EXP from CTD PMID:17529967
- FHIT (fragile histidine triad diadenosine triphosphatase): IAGP PMID:10930803 | severity, IEP PMID:17164758
- FHL2: EXP from CTD PMID:17682292
- FKBPL: EXP from CTD PMID:20103631
- FLACC1: EXP from CTD PMID:29915430
- FLNA: EXP from CTD PMID:26437033
- FLT1: EXP from CTD PMID:23146280; IEP PMID:11857378 | severity, IEP PMID:12910290
- FN1: EXP from CTD PMID:24014025
- FOS (Fos proto-oncogene, AP-1 transcription factor subunit): EXP from CTD PMID:16298037
- FOSL1: IEP PMID:17254320
- FOXA1: EXP from CTD PMID:23001124
- FOXC1: disease progression, IDA PMID:20056007; IDA PMID:20338046
- FOXM1: EXP from CTD PMID:20208560
- FOXP3: EXP from CTD PMID:17570480
- FOXQ1: EXP from CTD PMID:27129776
- FST: EXP from CTD PMID:16298037
- FTO: EXP from CTD PMID:23535733
- GALNT12 (polypeptide N-acetylgalactosaminyltransferase 12): IAGP from ClinVar PMID:25741868
- GALNT16: EXP from CTD PMID:29915430
- GDF10: EXP from CTD PMID:23180569
- GEN1: IAGP from ClinVar PMID:25741868
- GJA1: EXP from CTD PMID:29180066
- GNAI2: EXP from CTD PMID:18925433
- GPER1: EXP from CTD PMID:24440569
- GPI (glucose-6-phosphate isomerase): EXP from CTD PMID:17659439
- GPNMB: EXP from CTD PMID:18507500
- GPX1: EXP from CTD PMID:12810669
- GPX2 (glutathione peroxidase 2): EXP from CTD PMID:18056462
- GPX4: EXP from CTD PMID:17634480
- GRB7: EXP from CTD PMID:17426702
- GRIK2: EXP from CTD PMID:30705370
- GSK3B: EXP from CTD PMID:35639300
- GSTM1: disease progression, IAGP PMID:18080216 | susceptibility, IAGP PMID:17624589
- GSTP1: EXP from CTD PMID:25322848
- GUCY1A2: EXP from CTD PMID:18507500
- GZMB (granzyme B): EXP from CTD PMID:19446661
- H1-2: EXP from CTD PMID:17659439
- H19: EXP from CTD PMID:28544374
- H2AX (H2A.X variant histone): EXP from CTD PMID:18925433
- H2BC12: EXP from CTD PMID:17659439
- H2BC4: EXP from CTD PMID:17659439
- H6PD: EXP from CTD PMID:29295867
- HADHB: EXP from CTD PMID:21466612
- HAPLN4: EXP from CTD PMID:29915430
- HES1: EXP from CTD PMID:20197467
- HEY1: EXP from CTD PMID:21036696
- HEY2: EXP from CTD PMID:21036696
- HEYL: EXP from CTD PMID:21036696
- HHEX: EXP from CTD PMID:16854221
- HIC1 (HIC ZBTB transcriptional repressor 1): EXP from CTD PMID:20154726
- HIF1A: EXP from CTD PMID:24349381; IEP PMID:19064988 | disease progression, IEP PMID:17245699
- HMMR: EXP from CTD PMID:17922014
- HMOX1: EXP from CTD PMID:16298037
- HNRNPK: EXP from CTD PMID:21466612
- HNRNPL: EXP from CTD PMID:21466612
- HNRNPR: EXP from CTD PMID:21466612
- HOXB13: EXP from CTD PMID:24239177; IDA PMID:19250546 | disease progression, IEP PMID:17453342
- HOXB9: EXP from CTD PMID:27182052
- HOXD11: EXP from CTD PMID:15818620
- HP: EXP from CTD PMID:16597321
- HPSE: EXP from CTD PMID:16391819
- HRAS: EXP from CTD PMID:12165863; IAGP from ClinVar PMID:16170316
- HRG: EXP from CTD PMID:19552798
- HSP90AA1: EXP from CTD PMID:20562527
- HSPA1B: EXP from CTD PMID:15665820
- HSPA5: ISO PMID:20957756
- IBSP: EXP from CTD PMID:24980816
- ICAM5: EXP from CTD PMID:18507500
- IDO1: EXP from CTD PMID:18925433
- IFNB1: EXP from CTD PMID:18608205
- IFNG: EXP from CTD PMID:19446661
- IGBP1: EXP from CTD PMID:21339737
- IGF1: EXP from CTD PMID:17520698
- IGF1R: EXP from CTD PMID:21057462
- IGFBP5: EXP from CTD PMID:20354179
- IGFBP7: EXP from CTD PMID:12592389
- IL10: EXP from CTD PMID:29582634
- IL13: susceptibility, IAGP PMID:18989750 | treatment, IMP PMID:17438063
- IL17A (interleukin 17A): treatment, ISO PMID:24674692
- IL1B: EXP from CTD PMID:16298037
- IL24: EXP from CTD PMID:16298037
- IL6: EXP from CTD PMID:16298037 | susceptibility, IAGP PMID:11426023
- ITSN2: EXP from CTD PMID:18925433
- JAG1: EXP from CTD PMID:21036696
- JAG2: EXP from CTD PMID:21036696
- JMJD6: EXP from CTD PMID:30619488
- JUN: EXP from CTD PMID:16298037; IAGP from ClinVar
- JUP (junction plakoglobin): IDA PMID:7604000 | severity, IEP PMID:11276001
- KANSL1-AS1: EXP from CTD PMID:29915430
- KAT6A: severity, IEP PMID:25220592
- KCNH1: EXP from CTD PMID:17520698
- KDM4C: IMP PMID:23129632 | severity, IEP PMID:19784073
- KDM5B: severity, IEP PMID:10336460
- KDR: EXP from CTD PMID:20135347 | treatment, ISO PMID:14511401
- KISS1: disease progression, IEP PMID:16320113 | severity, IEP PMID:17914099
- KIT: EXP from CTD PMID:20941507; IEP PMID:14669790; IEP PMID:17848740 | disease progression, IEP PMID:21388062 | severity, IEP PMID:17867595
- KLHDC10: EXP from CTD PMID:29915430
- KLHDC7A: EXP from CTD PMID:29915430
- KLK10: EXP from CTD PMID:16800735; IDA PMID:19150938; IEP PMID:17585892 | severity, IEP PMID:12087468
- KMT2D: EXP from CTD PMID:26437033
- KRAS: EXP from CTD; IAGP PMID:3627975
- KRT14: EXP from CTD PMID:25330770
- KRT18: EXP from CTD PMID:20061804
- KRT5: EXP from CTD PMID:25330770
- KRT8: EXP from CTD PMID:20061804
- L3MBTL3: EXP from CTD PMID:29915430
- LAMTOR5: EXP from CTD PMID:26229107
- LBX1: EXP from CTD PMID:19651985
- LDHAL6B: EXP from CTD PMID:20562527
- LDHB: EXP from CTD PMID:23437403
